Organism: Homo sapiens
Source: Harmonizome dataset HMDB Metabolites of Enzymes
Set type: metabolite
Association: protein-metabolite associations by manual literature curation
Measurement: association by literature curation

Genes (34):
APOA1, APOA4, APOA5, APOB, APOC3, APOE, CD36, CEL, CES1, CETP, CPT1A, CPT1B, CPT2, DGAT1, DGAT2, LIPA, LIPC, LIPE, LIPF, LIPG, LPL, MGLL, MOGAT1, MOGAT2, MOGAT3,
MTTP, P4HB, PLB1, PNLIP, PNLIPRP1, PNLIPRP2, PNPLA3, PNPLA4, SLC27A1

Gene list: TG(14:0/20:5(5Z,8Z,11Z,14Z,17Z)/22:4(7Z,10Z,13Z,16Z))
Link: http://www.hmdb.ca/metabolites/HMDB42862
